# nuclear pore organization

Organism: Macaca mulatta
Source: Gene Ontology annotations
Aspect: biological process
Evidence codes: IBA biological aspect of ancestor; IEA electronic annotation

A process that is carried out at the cellular level which results in the assembly, arrangement of constituent parts, or disassembly of the nuclear pore.

Genes annotated directly (5):
- NDC1 (NDC1 transmembrane nucleoporin): involved in, IBA
- NUP133 (nucleoporin 133): involved in, IEA
- NUP205 (nucleoporin 205): involved in, IBA
- NUP35 (nucleoporin 35): involved in, IBA
- TPR (translocated promoter region, nuclear basket protein): involved in, IEA

Further genes annotated to more specific terms (7):
FXR1 RTN4 NUP107 NUP153 NUP93 AHCTF1 NUP98

Identifier: GO:0006999
Synonyms: nuclear pore organisation
Parent terms: is a nucleus organization; is a protein-containing complex organization
Child terms with annotated genes: nuclear pore complex assembly (9)
